Organism: Caenorhabditis elegans
Source: WormEnrichr library Phenotypes WormBase 2018
Set type: genes associated with a phenotype

Genes (10):
- ego-1 (RNA-directed RNA polymerase)
- mog-4 (putative pre-mRNA-splicing factor ATP-dependent RNA helicase mog-4)
- cap-2 (F-actin-capping protein subunit beta)
- mog-3 (Pre-mRNA-splicing factor CWC25 homolog)
- mog-2 (putative U2 small nuclear ribonucleoprotein A')
- cyn-4 (Peptidyl-prolyl cis-trans isomerase 4)
- cpb-3 (Cytoplasmic polyadenylation element-binding protein 3)
- dss-1 (putative 26S proteasome complex subunit dss-1)
- gld-1 (Female germline-specific tumor suppressor gld-1)
- mog-5 (putative pre-mRNA-splicing factor ATP-dependent RNA helicase mog-5)

Set: spermatogenesis to oogenesis switch defective WBPhenotype:0001694
